dTMP biosynthetic process
Schizosaccharomyces pombe, Gene Ontology annotations

The chemical reactions and pathways resulting in the formation of dTMP, deoxyribosylthymine monophosphate (2'-deoxyribosylthymine 5'-phosphate).

Identifier: GO:0006231
Synonyms: dTMP anabolism; dTMP biosynthesis; dTMP formation; dTMP synthesis
Parent terms: is a pyrimidine deoxyribonucleoside monophosphate biosynthetic process; is a pyrimidine deoxyribonucleotide biosynthetic process; is a dTMP metabolic process
Aspect: biological process
Evidence codes: IBA biological aspect of ancestor; IEA electronic annotation; IGI genetic interaction

Genes annotated directly (2):
- hal3 (thymidylate synthase): involved in, IGI with SGD:S000005600 PMID:23962284; IEA; IBA
- dcd1 (deoxycytidylate deaminase): involved in, IBA
